Gene set: azurophil granule membrane
Species: Homo sapiens
Database: Harmonizome dataset COMPARTMENTS Text-mining Protein Localization Evidence Scores
Description: The lipid bilayer surrounding an azurophil granule, a primary lysosomal granule found in neutrophil granulocytes that contains a wide range of hydrolytic enzymes and is released into the extracellular fluid. (Gene Ontology, GO_0035577)
Set type: cellular component
Association: protein-cellular component associations from automated text-mining of biomedical literature
Measurement: association by text-mining

Genes (8):
- AZU1 (azurocidin 1)
- STOM (stomatin)
- DYSF (dysferlin)
- FLOT1 (flotillin 1)
- CTSG (cathepsin G)
- CD63 (CD63 molecule)
- CD68 (CD68 molecule)
- CSN1S1 (casein alpha s1)
